Organism: Homo sapiens
Source: Harmonizome dataset GeneRIF Biological Term Annotations
Set type: biological term
Association: gene-biological term associations from literature-supported statements describing functions of genes
Measurement: association by literature curation

Genes (67):
- ABCA12 (ATP binding cassette subfamily A member 12)
- ADIPOQ (adiponectin, C1Q and collagen domain containing)
- ALOX15 (arachidonate 15-lipoxygenase)
- ALOX15B (arachidonate 15-lipoxygenase type B)
- AQP3 (aquaporin 3 (Gill blood group))
- BBS10 (Bardet-Biedl syndrome 10)
- BBS12 (Bardet-Biedl syndrome 12)
- CDKN1A (cyclin dependent kinase inhibitor 1A)
- CEBPB (CCAAT enhancer binding protein beta)
- CPT1A (carnitine palmitoyltransferase 1A)
- EDN1 (endothelin 1)
- EGR1 (early growth response 1)
- ENPP1 (ectonucleotide pyrophosphatase/phosphodiesterase 1)
- EP300 (EP300 lysine acetyltransferase)
- FABP4 (fatty acid binding protein 4)
- FABP6 (fatty acid binding protein 6)
- GHSR (growth hormone secretagogue receptor)
- H2BC21 (H2B clustered histone 21)
- HILPDA (hypoxia inducible lipid droplet associated)
- HSD11B2 (hydroxysteroid 11-beta dehydrogenase 2)
- IL10 (interleukin 10)
- IL4 (interleukin 4)
- IRS1 (insulin receptor substrate 1)
- IRS2 (insulin receptor substrate 2)
- IVL (involucrin)
- KAT5 (lysine acetyltransferase 5)
- KLF2 (KLF transcription factor 2)
- LANCL2 (LanC like glutathione S-transferase 2)
- LEP (leptin)
- LMO4 (LIM domain only 4)
- LTB4R2 (leukotriene B4 receptor 2)
- MAPK14 (mitogen-activated protein kinase 14)
- MAPK3 (mitogen-activated protein kinase 3)
- MECR (mitochondrial trans-2-enoyl-CoA reductase)
- MIR21 (microRNA 21)
- MMP9 (matrix metallopeptidase 9)
- NCOA3 (nuclear receptor coactivator 3)
- NFKB1 (nuclear factor kappa B subunit 1)
- NR1I2 (nuclear receptor subfamily 1 group I member 2)
- NR2C1 (nuclear receptor subfamily 2 group C member 1)
- NR2C2 (nuclear receptor subfamily 2 group C member 2)
- PARG (poly(ADP-ribose) glycohydrolase)
- PDHA1 (pyruvate dehydrogenase E1 subunit alpha 1)
- PIK3CA (phosphatidylinositol-4,5-bisphosphate 3-kinase catalytic subunit alpha)
- PML (PML nuclear body scaffold)
- PPARA (peroxisome proliferator activated receptor alpha)
- PPARD (peroxisome proliferator activated receptor delta)
- PPARG (peroxisome proliferator activated receptor gamma)
- PPARGC1A (PPARG coactivator 1 alpha)
- PRKAA1 (protein kinase AMP-activated catalytic subunit alpha 1)
- PTGIS (prostaglandin I2 synthase)
- PTGS2 (prostaglandin-endoperoxide synthase 2)
- RELA (RELA proto-oncogene, NF-kB subunit)
- RETN (resistin)
- RXRA (retinoid X receptor alpha)
- SERPINE1 (serpin family E member 1)
- SLC2A4 (solute carrier family 2 member 4)
- SLC9A1 (solute carrier family 9 member A1)
- SOD2 (superoxide dismutase 2)
- TCF7L2 (transcription factor 7 like 2)
- TGFB1 (transforming growth factor beta 1)
- TLL1 (tolloid like 1)
- TNF (tumor necrosis factor)
- TNFRSF11B (TNF receptor superfamily member 11b)
- TNIP1 (TNFAIP3 interacting protein 1)
- UCP1 (uncoupling protein 1)
- VDR (vitamin D receptor)

Gene set: ppar
